Organism: Pseudomonas aeruginosa PAO1
Source: Gene Ontology annotations
Aspect: cellular component
Evidence codes: IBA biological aspect of ancestor

Genes annotated directly (3):
- PA3110 (hypothetical protein): is active in, IBA
- PA3634: is active in, IBA
- PA5227 (hypothetical protein): is active in, IBA

Further genes annotated to more specific terms (2):
ftsQ, ftsZ

GO term: cell septum
A structure composed of peptidoglycan and often chitin in addition to other materials. It usually forms perpendicular to the long axis of a cell or hypha and grows centripetally from the cell wall to the center of the cell and often functions in the compartmentalization of a cell into two daughter cells.
Identifier: GO:0030428
Synonyms: cross wall
Parent terms: is a cellular anatomical structure
Child terms with annotated genes: division septum (1); divisome complex (1)
